tc1
Homo sapiens, Harmonizome dataset GeneRIF Biological Term Annotations

Set type: biological term
Association: gene-biological term associations from literature-supported statements describing functions of genes
Measurement: association by literature curation

Genes (9):
CBY1, CXCL10, CXCR6, HAVCR2, HIF1A, IL27, MAPK1, TCIM, TUBB3
